Organism: Homo sapiens
Source: Human Phenotype Ontology gene annotations

Genes with this phenotype in their diseases (26):
- UNC45A (unc-45 myosin chaperone A): osteootohepatoenteric syndrome (OMIM:619377, 2/4)
- SLC25A13 (solute carrier family 25 member 13): neonatal intrahepatic cholestasis due to citrin deficiency (OMIM:605814, 3/3)
- SLC10A1 (solute carrier family 10 member 1): hypercholanemia, familial, 2 (OMIM:619256, 10/10)
- VPS50 (VPS50 subunit of EARP/GARPII complex): neurodevelopmental disorder with microcephaly, seizures, and neonatal cholestasis (OMIM:619685, 1/2)
- MYO5B (myosin VB): cholestasis, progressive familial intrahepatic, 10 (OMIM:619868, 4/4)
- ABCB4 (ATP binding cassette subfamily B member 4): progressive familial intrahepatic cholestasis type 3 (OMIM:602347, 1/2); Intrahepatic cholestasis of pregnancy (ORPHA:69665, very frequent)
- PKHD1 (PKHD1 ciliary IPT domain containing fibrocystin/polyductin): Autosomal recessive polycystic kidney disease (ORPHA:731, frequent)
- DNAJC21 (DnaJ heat shock protein family (Hsp40) member C21): Shwachman-Diamond syndrome (ORPHA:811, frequent)
- NR1H4 (nuclear receptor subfamily 1 group H member 4): Intrahepatic cholestasis of pregnancy (ORPHA:69665, very frequent)
- VPS33B (VPS33B late endosome and lysosome associated): Progressive Familial Intrahepatic Cholestasis 12 (OMIM:620010, 1/3)
- SBDS (SBDS ribosome maturation factor): Shwachman-Diamond syndrome (ORPHA:811, frequent)
- KIF12 (kinesin family member 12): cholestasis, progressive familial intrahepatic, 8 (OMIM:619662, 3/3)
- SLC2A2 (solute carrier family 2 member 2): glycogen storage disease due to GLUT2 deficiency (OMIM:227810, 1/3)
- ATP8B1 (ATPase phospholipid transporting 8B1): benign recurrent intrahepatic cholestasis 1 (OMIM:243300); progressive familial intrahepatic cholestasis type 3 (OMIM:602347, 1/2); Intrahepatic cholestasis of pregnancy (ORPHA:69665, very frequent)
- CCDC47 (coiled-coil domain containing 47): trichohepatoneurodevelopmental syndrome (OMIM:618268, 3/3)
- TALDO1 (transaldolase 1): Transaldolase deficiency (ORPHA:101028, very frequent)
- EFL1 (elongation factor like GTPase 1): Shwachman-Diamond syndrome (ORPHA:811, frequent)
- ABCD3 (ATP binding cassette subfamily D member 3): congenital bile acid synthesis defect 5 (OMIM:616278, 1/1)
- DZIP1L (DAZ interacting zinc finger protein 1 like): Autosomal recessive polycystic kidney disease (ORPHA:731, frequent)
- ABCB11 (ATP binding cassette subfamily B member 11): progressive familial intrahepatic cholestasis type 3 (OMIM:602347, 1/2); Intrahepatic cholestasis of pregnancy (ORPHA:69665, very frequent)
- PSKH1 (protein serine kinase H1): cholestasis, progressive familial intrahepatic, 13 (OMIM:620962, 1/1)
- MPV17 (mitochondrial inner membrane protein MPV17): mitochondrial DNA depletion syndrome 6 (hepatocerebral type) (OMIM:256810, 2/2)
- TJP2 (tight junction protein 2): hypercholanemia, familial 1 (OMIM:607748)
- AP1B1 (adaptor related protein complex 1 subunit beta 1): ichthyosiform erythroderma, corneal involvement, and hearing loss (OMIM:242150, 1/1)
- WDR83OS (WD repeat domain 83 opposite strand): neurodevelopmental disorder with variable familial hypercholanemia (OMIM:621016, 6/6)
- SEMA7A (semaphorin 7A (JohnMiltonHagen blood group)): cholestasis, progressive familial intrahepatic, 11 (OMIM:619874, 1/1)

Phenotype: Increased serum bile acid concentration
An increase in the concentration of bile acid in the blood.
Identifier: HP:0012202
Parent terms: is a Abnormal serum bile acid concentration
Child terms with annotated genes: Increased serum bile acid concentration during pregnancy (2)
